Set: GOBP_SYNAPTIC_ASSEMBLY_AT_NEUROMUSCULAR_JUNCTION
Species: Homo sapiens
Database: MSigDB 2026.2.Hs, GO biological process
Description: synaptic assembly at neuromuscular junction
Exact source: GO:0051124

Members (12):
- PDZD11 (PDZ domain containing 11)
- MUSK (muscle associated receptor tyrosine kinase)
- EFHC2 (EF-hand domain containing 2)
- LRP4 (LDL receptor related protein 4)
- FBXO45 (F-box protein 45)
- SKP1 (S-phase kinase associated protein 1)
- LIN7C (lin-7 cell polarity scaffold C)
- MYCBP2 (MYC binding protein 2)
- AGRN (agrin)
- DAG1 (dystroglycan 1)
- LIN7B (lin-7 cell polarity scaffold B)
- LIN7A (lin-7 cell polarity scaffold A)
